Transcription factor: ZNF117 (zinc finger protein 117)
Species: Homo sapiens
Database: ChEA3 tissue library, lung
Content: genes co-expressed with the factor in samples of this tissue

Co-expressed genes (300):
ERV3-1, KMT2C, ANKRD36C, MACC1, ARHGEF38, CCSER1, TMEM63A, CAPN8, AKAP9, RP11-1023L17.1, MYO6, BAZ2B, ASH1L, RP11-460N11.2, RALGAPA2, ATP13A4, LRBA, RP11-313J2.1, PARP14, TANC2, ZDHHC21, PATJ, CADPS2, ZNF91, MTRNR2L11,
RAPGEF5, ZNF254, UBN2, RP11-274B21.1, MRTFB, ATOSA, BPTF, AFDN, BRAF, CHD2, ZC3H11A, WDFY3, ZNF736, RNPC3, SNX13, ADGRV1, ROS1, KCNQ3, ANK3, PHKBP2, RAD17P1, BLTP1, BRWD1, ZBTB37, AHR,
ZNF678, TET2, RP11-255H23.2, RUNX1, AC159540.14, ATP11A, LPP, BNIP3P4, ITPRID1, VPS13D, SZT2, KANSL1L, KDM7A, UTRN, DOP1A, ARFGEF3, PHIP, FAM13A, AFF1, TARBP1, ELK4, SNRPEP10, FNBP1L, TRIM2, FNIP2,
NIPBL, MYO5C, C4orf17, RP11-556O9.3, AC098826.5, DMTF1, TRIP11, HOOK3, NBPF10, SENP6, AC002429.4, MCTP2, ZNF107, ZMYM2, CHD6, AC024067.1, RCOR3, SORBS2, LRIG3, RP11-384L8.2, CEP350, AC098592.7, RAPH1, CFLAR, RP11-507K12.1,
NBPF14, NCOA2, CHD9, ANKRD50, MON2, ARSD, WDR26, ZNF33A, PPP1R13B, NKTR, SMG1P1, AUTS2, CPLANE1, AC006427.2, ZNF704, SPATA6, IKZF2, ZMAT1, OCLN, NBEAL1, PRRC2C, DYRK1A, GOLGB1, MTRNR2L1, CDC42BPA,
SON, RC3H1, TSHZ2, VPS13C, ANKRD36, MALRD1, DNAH11, GTF2I, MARF1, PIGR, TUT4, ZFC3H1, HELZ, MKRN5P, RANBP17, NPIPB4, GCC2, KIAA1217, LRRC31, TC2N, ZC3H6, MTR, PGGHG, NPIPB5, STK32A,
PLCH1, MAML2, ALPK1, NR3C2, RPL7AP15, BMP2K, VWA2, CDKL2, NOTCH2NLA, RP11-437B10.1, MACF1, NF1, DDI2, TTC3, SPG11, UBR3, CD46, USP54, KIF26B, C1GALT1P1, BRWD1P3, GUCY1B2, ARHGEF12, NOD1, SMC5,
SLC60A1, ARFGEF1, TMEM14EP, MBD5, RBM26, NBPF19, PLEKHG1, COBLL1, PLEKHA7, NR2C2, SOS2, FGD4, FRYL, DDX17, MAST4, CP, RGPD6, UNC13B, NAV2, CCDC186, HECTD4, RPL7P14, UBR2, MED13, PURA,
RSF1, AFF4, PHF3, ADAM28, FHIP1A, ARID1B, PPP1R9A, CMYA5, CLIC6, BMP3, GPC4, DTX3L, TTC3P1, ATG2B, GTF2IP20, MAGI3, ZBED6, PREX2, STEAP4, PPP1R8P1, FAM184A, DNAH5, INSR, RUFY3, RP11-541H12.1,
GAB1, USP53, ZNF737, CD2AP, ATP8A1, EP300, TEP1, TOR1AIP2, FMN1, ZNF680, CYP4Z1, DMXL1, WDR91, WSB1, ALPK3, USP25, VPS13B, SETD2, SYNE1, ATAD2B, ANKRD6, NBPF9, RP11-373N22.4, MAP3K2, RP11-206L10.2,
ZFYVE16, CYP4Z2P, ARRDC3, XAF1, BRWD3, REL, OBSCN, EEF1B2P8, TTC6, PLEKHM1P1, TANC1, XPR1, POGZ, CH17-472G23.4, SFT2D2, PTPN13, DOCK9, COL21A1, MYSM1, FAM20A, OXR1, PLEKHA5, SLC9C1, RP11-1023L17.2, OR52B6,
ITGA9, RP11-269G24.7, SESTD1, CDK13, ZNF486, AC008132.14, NBPF12, ITPR2, CREBBP, CFAP221, N4BP2L2, FARP1, KIDINS220, ADAM32, GUCY1A1, JMJD1C, KIAA0319L, USP34, MST1L, SCMH1, SNED1, PFN1P2, NRSN1, HPS4, TIGD1
